Organism: Mus musculus
Source: miEAA, miRTarBase mature

microRNAs (1):
mmu-miR-155-5p

microRNA set: Nr1h3
